microRNA set: negative regulation of glucose catabolic process to lactate via pyruvate (GO:1904024)
Species: Rattus norvegicus
Database: miEAA, GO Annotations indirect mature

microRNAs (5):
rno-miR-34a-5p, rno-miR-30a-5p, rno-miR-30c-5p, rno-miR-30b-5p, rno-miR-181a-5p
